# PMC2654353__F7

Organism: Homo sapiens
Source: Harmonizome dataset PFOCR Pathway Figure Associations 2023
Set type: pathway

From the extracellular matrix to HIF and from HIF to the extracellular matrix (Pathway Figure Optical Character Recognition, )

Genes (8):
CXCR4, LOX, LOXL2, MET, MMP1, MMP2, MTOR, SON

Study: PMC2654353
Link: https://pfocr.wikipathways.org/figures/PMC2654353__F7.html
